Gene set: liminal part of r2 alar plate
Species: Mus musculus
Database: Enrichr library Allen Brain Atlas
Set type: genes expressed above or below the brain average in a brain structure
Resource: http://www.brain-map.org/

Up-regulated or higher (301):
Dnai7, Abca1, Vsx1, Rpp30, Fbxl18, Scrn3, Triap1, Bche, Mtm1, Hspb2, Calcb, C3ORF30, Nif3l1, ZNF454, Ak8, Nbas, Elmod2, Pstpip1, Rnf183, Timm10, Sftpc, P2rx6, Plau, Pcyt1a, Lmod2,
Anxa4, Gsc, Trim42, Spdya, Retsat, Rel, Hif1an, Ublcp1, Cdx4, Chpf, Tnni1, Emx2, Dmrt3, C7ORF49, Bcl2, Galc, Paqr7, Itga9, Mocs3, Xk, Irag1, Igsf10, Hmcn1, Apobr, Fhip2a,
Gga3, Parva, Gem, Rpain, Grap, Bcl2l13, Cdk1, Kcnrg, Gys1, Ttc9c, Surf2, Mutyh, Ccr3, Vezf1, Ighmbp2, Pthlh, Nhs, Senp5, Vps18, ZNF420, Tmem121, Mrpl21, Ppl, Pkn3, Ncf1,
Itpr2, Hddc2, Pfdn4, Prdx2, Mcam, Ufd1, Slc18a3, Kcnj14, Fes, Rps6kb1, Cdkn3, Itm2a, KIAA1324L, Rpgrip1l, Polg2, Cda, C17ORF62, ZNF449, Lrrc26, Layn, Ing3, Tm2d1, Atg2a, Nectin4, Zcrb1,
Spr, Crebl2, Idi1, Lgals1, Vamp3, Cthrc1, Metap1, Itgb1bp2, Dnpep, Evpl, TPD52L3, Med21, Cep152, Ostf1, Rab39b, Mipol1, Lrrc14, Thrsp, C9ORF89, S100a10, Il1rl1, Eef1akmt2, Dcaf5, Sarm1, Ano4,
Hibch, Tsen15, Peli3, Nsmaf, Tmem126b, Tmem150b, Jak1, C18ORF8, Gorab, Me1, Gss, Cast, C2cd2, Yeats2, Hspb1, Anxa9, Anxa2, C2ORF42, Blzf1, Gpr75, Rhbdd3, Tmem43, Cst8, Tpp2, Slc41a2,
Orai1, Ppig, Fermt3, Gsr, Fbxo40, Coq10a, Lnx1, Zfp354b, Itga3, Dqx1, Ipo11, Klrg1, Shcbp1, H1f3, Pacrg, M6pr, Ipo8, Crygn, Uts2, Pfn3, Golt1a, Ubr1, Qrsl1, Cfl2, Ttk,
Helq, Ell3, Ninj1, Phtf1, Rbak, Clic3, Ap1g2, Gtf2a1l, Ccdc158, Or4b1, P2rx5, Tacr1, Ca1, KIAA1407, Hccs, Pgm1, Casp14, Dmp1, Pdgfd, Shisal2b, Maoa, Iah1, Gpr45, Tubb1, Upp2,
Scaper, Wdr59, Lyzl6, Klk14, Tspan12, Fam8a1, Idh1, Nipbl, Ano7, Timm8a1, Rcl1, Stk32a, Slc35f2, SERPINA3, Rac3, Bcas1, Cd151, Gal3st1, Slc28a3, Chd9, Pde12, Capn1, Capn2, Hadha, Mep1b,
Plekha8, Lcp1, Kif12, Zmym1, Mak16, Fbxw10, Chodl, Ttc36, Crygs, Tsks, Cisd3, Ankrd35, Msn, Adamts14, Hars1, Slc25a30, Ube2v2, Zfp30, Esyt1, Abca9, Agtr2, Mtap, Cyb5r1, Ppp2r2a, Sync,
Tab3, Nog, Hspb8, Stx18, Dffa, Nhlrc1, Glyat, Ccr9, Zfp654, Dbh, Slc5a7, Plin5, Entpd3, Pappa, Phip, Trex2, Rassf10, Smc1a, Tmem86b, Slc10a4, Ramac, Unc5cl, Atp5mf, Cidec, Trim72,
Mvk, Itpr3, Clcn5, Snip1, Gimap1-gimap5, Eral1, Orc1, Rassf6, Tns1, Scamp1, Pard3b, Msc, Dck, Tmem207, Asb17, Cd55, Med4, Myom2, Akap14, Ccdc110, Neurod4, Adam19, Cmc1, Cacybp, P2ry2,
Dach2

Down-regulated or lower (300):
Nxph2, Marveld1, Slc12a1, Fos, Mmp21, Spef2, Eps8l2, Fzd3, Slc6a6, Dgcr8, Pheta2, Foxl1, Rasl11a, Vax1, Hspa1l, Eps8l3, Zfp354a, Pcdhga7, Unk, Camk2a, Hhat, Lrrtm1, Lrrc30, Tdp1, Hpx,
Senp1, Rpl27, Csf3r, Dctpp1, Apoa5, Pof1b, Acvr2b, Gnat2, Slc25a35, KIAA2022, Npy2r, KIF4A, Tlr1, Oip5, Lims2, Efcab6, Gabrd, Cybb, Tmem95, Cabyr, Cxcl14, C1qtnf2, Osgep, Myod1, Klf4,
Tas2r142-ps5, Cyp17a1, Sell, Gldc, Msl1, Abcb7, Nccrp1, Aqr, Boll, Cd300e, Foxa1, Lefty2, Ephx3, Zan, Rbm4b, Myl2, Crip1, Pcdhga11, Foxd1, H2ac15, Dapl1, Alg9, Lama4, Cntnap3, Mpzl1,
Cabp5, Krt40, C11ORF91, Syt8, Nlrc4, Col22a1, Slc26a3, Zfp667, Gpx8, Knl1, Tm9sf1, Bmp2, Trem1, Nos3, Smtn, Slc10a1, Hscb, Cdc25c, Wt1, OR1I1, Mixl1, Trpc4, Cndp1, Crabp2, Sh3yl1,
Islr, Prg2, Stxbp2, Nt5dc3, Rfx3, Ntsr1, Smagp, Txndc2, Wdr38, Fras1, Npas2, Slc6a3, Dnajc16, TMEM110-MUSTN1, Cd46, Gsc2, C21ORF62, Ccdc15, Dpy19l2, KIAA1804, Dntt, Ccdc27, Spns3, Nt5e, Tnfaip8l1,
Tom1l1, Hrh2, Gpr20, Slurp1, Cntln, Gria1, Lysmd3, Slc1a3, Sema4c, Tmem53, Rhbg, Gabra4, Fjx1, Or10j5, Enpp3, Mpzl3, Fbxo17, Lrtm1, Tfap2d, Cul7, Galnt14, Alg3, Lhfpl2, Zfp865, Il13ra1,
C8ORF74, Hacd4, Tbc1d21, Med1, Unc5d, Gng10, Acvr1c, Actl7b, Zdhhc11, Ing5, Myom3, Ncor1, Bsx, Slc6a16, Tslp, Itgam, Zdhhc12, Serpinb11, Crhr2, Ppic, Pcdhga10, Bpifa1, Gpat2, Psme1, Adh4,
Cnksr2, Tceanc, Pard6g, KIAA1751, Rtn4rl1, Rangrf, Slc25a41, Arl4a, Susd5, Rnase12, Irf7, Rfx6, Or2c1, C17ORF104, Or5i1, Syt16, Sectm1b, Slc35f4, Slc6a13, Mfge8, Egr3, Ercc8, Plcb3, Rgsl1, Ticam1,
Hspa12b, Hand1, Oxgr1, Lipg, Snai2, Dennd10, Or6a2, Dhtkd1, Ccdc134, ZNF616, Gda, B4galt4, Slc12a4, En2, Lhfpl1, Hook1, Marcksl1, Ccr8, Exoc6, Acvr2a, Trip13, Klhl3, Nupr1, Epsti1, Lif,
Itga1, Mef2c, Syt10, Cdk5r1, Pth2r, Cnot10, Plk5, Lypd6, LOC100132146, Slc6a20b, Zkscan17, 1700024G13Rik, Ccnd1, Rbm39, Mageh1, Foxj2, Slc66a1, Foxg1, Agap2, TAS2R13, Tsga13, Il17f, Slc12a7, Calb1, Mboat1,
Osbpl3, Slc66a2, C1ORF95, ZNF384, Mybpc2, Xrcc2, Rassf1, Rnf169, Opn3, Vangl1, Crls1, Dnajb13, Tmem119, Srpx, Pcsk4, Rbm44, Shisa2, Polq, Arg1, Or2t1, Myl12b, Lingo2, Gpr161, Ccr6, Otx1,
Mfsd2b, Frmd6, Xbp1, Asb2, Plxnc1, Ccdc63, Fcgr2b, Pigw, Pnrc2, Ptprt, Agr2, Lrrk2, Terb1, Rnf2, Usp43, Kcng3, Osbpl1a, Svbp, Lhx2, ZNF726, Nek8, Fancl, Synpo, Ydjc, Ebf1
